# Hidrotic Ectodermal Dysplasia

Organism: Homo sapiens
Source: DisGeNET, all sources
Class: Disease or Syndrome

Score 0.3 or more (5):
- GJB6 (gap junction protein beta 6)
- GJB2 (gap junction protein beta 2)
- RHOA (ras homolog family member A)
- ITGB4 (integrin subunit beta 4)
- BMS1 (BMS1 ribosome biogenesis factor)

Score 0.1 to 0.3 (1):
ATP6V1B2

Score below 0.1, mostly text-mined (2):
TUBA3C, TUBA3D

UMLS: C0162361
